Gene set: Abnormal Hepatocyte Physiology MP:0010080
Species: Mus musculus
Database: Enrichr library MGI Mammalian Phenotype Level 4 2024
Set type: genes associated with a phenotype
Resource: http://www.informatics.jax.org/

Genes (23):
- Bco2 (beta-carotene oxygenase 2)
- Bub1b (BUB1B, mitotic checkpoint serine/threonine kinase)
- Ccr5 (C-C motif chemokine receptor 5)
- Ces1g (carboxylesterase 1G)
- Clock (clock circadian regulator)
- Eif6 (eukaryotic translation initiation factor 6)
- Elovl6 (ELOVL fatty acid elongase 6)
- Fah (fumarylacetoacetate hydrolase)
- Glmp (glycosylated lysosomal membrane protein)
- Grn (granulin)
- Gys2 (glycogen synthase 2)
- Hint2 (histidine triad nucleotide binding protein 2)
- Klf15 (Kruppel-like transcription factor 15)
- Lep (leptin)
- P2ry13 (purinergic receptor P2Y, G-protein coupled 13)
- Picalm (phosphatidylinositol binding clathrin assembly protein)
- Pilra (paired immunoglobin-like type 2 receptor alpha)
- Prkab1 (protein kinase, AMP-activated, beta 1 non-catalytic subunit)
- Sgms2 (sphingomyelin synthase 2)
- Slc13a5 (solute carrier family 13 (sodium-dependent citrate transporter), member 5)
- SLCO1A2
- Stab2 (stabilin 2)
- Tcf7l2 (transcription factor 7 like 2, T cell specific, HMG box)
